Gene list: MERTK
Organism: Homo sapiens
Source: Harmonizome dataset KEA Substrates of Kinases
Set type: kinase
Association: substrate-kinase associations from low-throughput or high-throughput phosphoproteomics data
Measurement: association by data aggregation
MER proto-oncogene, tyrosine kinase. This gene is a member of the MER/AXL/TYRO3 receptor kinase family and encodes a transmembrane protein with two fibronectin type-III domains, two Ig-like C2-type (immunoglobulin-like) domains, and one tyrosine kinase domain. Mutations in this gene have been associated with disruption of the retinal pigment epithelium (RPE) phagocytosis pathway and onset of autosomal recessive retinitis pigmentosa (RP). [provided by RefSeq, Jul 2008] (NCBI Entrez Gene Database, 10461)
Link: http://www.ncbi.nlm.nih.gov/gene/10461

Genes (3):
- MERTK (MER proto-oncogene, tyrosine kinase)
- TNK2 (tyrosine kinase non receptor 2)
- VAV1 (vav guanine nucleotide exchange factor 1)
